ZFP1 (ZFP1 zinc finger protein)
Homo sapiens, ChEA3 tissue library, other lower GI

Content: genes co-expressed with the factor in samples of this tissue

Co-expressed genes (300):
ZNF354C, SMARCAD1, ZBTB33, NEDD1, MANEA, GNPDA2, SAMTOR, BCLAF1, HECTD2, EPM2AIP1, MIB1, ETAA1, FRS2, PTAR1, MTX3, CCNJ, ZDHHC17, TNPO1, SMARCA5, IMPACT, ZNF25, HAUS6, WDR36, QKI, ABCE1,
ZNF184, GPR180, SMIM13, TIGD7, ZBTB41, FKTN, G2E3, SMAD5, POT1, ZNF146, CGGBP1, ZNF300, XPO1, EFCAB7, CHIC1, GABPA, ZNF260, RCBTB2, ATF2, TAF5, BMI1, LIN9, FBXO11, TRUB1, RBM27,
TMEM106B, RANBP6, ZNF112, C18orf54, LEMD3, CPSF6, RBM26, TAS2R20, SLC25A36, ZNF624, ZXDB, ERGIC2, ASF1A, BBS10, ZNF17, TRIM23, CASD1, RBBP9, AC008914.1, DCLRE1A, ZBTB6, TRAPPC13, ZNF770, ATAD1, NFYB,
ELMOD2, TUBE1, CEP85L, GTF2A1, RB1, RMP64, SOCS4, MAP3K7, DCUN1D4, IPO7, ZMYM1, SLC25A40, SUV39H2, OSBPL8, RNF139, DCAF17, SMAD4, PRKD3, G3BP1, MSL2, ZNF181, ZNF12, CBFB, KATNAL1, FAM76B,
HLTF, ZNF24, RWDD4, INTS2, ZFP28, DDX6, FAM8A1, NUP54, ZBTB11, TRPC1, RCHY1, ZFP69, DCAF16, UBA6, NAA30, UBE3A, SLC22A15, TAS2R14, ZNF510, PRKCI, PURB, TRIM33, HFM1, RBAK, INTS6L,
NAP1L3, LTN1, CACNA2D1, EXOC5, HSPA13, ZNF449, TMTC3, NUFIP2, LZTFL1, KLHL9, CHML, LRRC40, TOP2B, ZNF92, NUDT21, HCFC2, FBXO3, AGPS, ANKRD13C, CPNE3, BPNT2, ZBED8, NXT2, SEPTIN7, FUBP1,
MINDY3, ERI1, MBTD1, ZNF732, POLI, ATP11C, PDIK1L, MARCHF7, ZNF117, WDR35, TIA1, ZBTB26, MBLAC2, DIMT1, TASOR, CDC7, ABCA11P, HS2ST1, PRKAR1A, CRYZP1, CARNMT1, GOPC, SYNCRIP, IPO11, RAB11FIP2,
IFT80, ZBTB44, SLC36A4, TMEM263, ATG4C, TMED8, MAP4K5, DSCC1, WDR5B, SFPQ, SLC30A9, ARPP19, PYGO1, ZHX1, ZFP69B, PPP2R5E, MEX3C, SLC25A46, SMC6, FIGNL1, SRSF10, MATR3, FBXO30, PAIP1, CEP120,
DCUN1D1, ALG10B, POLR2M, PCNX4, ZNF84, FMR1, BORA, ZNF180, AGL, MFAP3, RP11-526D8.11, BIVM, DZIP3, DNA2, CNOT6, TADA1, PLK4, RPE, GULP1, FAM13B, B3GALNT1, DESI2, LATS1, FAR1, PTBP2,
GXYLT1, NECAB1, APPL1, TMEM184C, YOD1, RNF146, USPL1, PRPF40A, XPO4, WDR26, ZNF709, CCDC14, ZNF107, ZBTB1, TMEM123, CNOT7, TMEM168, TRMT1L, RPRD1A, ZNF644, SLC30A6, MYSM1, ZNF441, FASTKD2, DCK,
SLC35A5, PLEKHA8, GNAQ, GUF1, TAF1A, MOSPD2, TMX3, CTD-2561J22.2, SLC39A10, TTC14, LANCL1, TRAPPC6B, CATSPERE, PHF6, ZNF654, BIRC2, NMD3, ARMC1, KLHL7, AKAP11, AP1S2, RP11-835E18.4, RP11-210N13.1, UBE2D3, RCOR3,
CDC27, SIRT1, SP3, MAP3K2, NUP58, STAM2, PCMTD2, CCNT1, THOC1, LYSMD3, MIS12, CENPI, MAK16, GPBP1, UBA5, EIF3EP1, GPR85, TBCEL, RP3-468K18.6, OXR1, RAP2A, YTHDC2, BRAF, PIGK, RFX3
